Organism: Homo sapiens
Source: Probes & Drugs

Targets (16):
- KDM4E (lysine demethylase 4E): biochemical pActivity 6.0
- CDC25A (cell division cycle 25A): biochemical pActivity 5.3
- LMNA (lamin A/C): biochemical pActivity 4.45
- HPGD (15-hydroxyprostaglandin dehydrogenase): biochemical pActivity 4.65
- FFP: biochemical pActivity 4.25
- HTT (huntingtin): biochemical pActivity 4.45
- CDC25C (cell division cycle 25C): biochemical pActivity 5.3
- MPI (mannose phosphate isomerase): biochemical pActivity 5.05
- RORC (RAR related orphan receptor C): biochemical pActivity 5.32
- CDC25B (cell division cycle 25B): biochemical pActivity 5.3
- TGR: biochemical pActivity 4.1
- ALDH1A1 (aldehyde dehydrogenase 1 family member A1): biochemical pActivity 4.65
- MAPT (microtubule associated protein tau): biochemical pActivity 5.6
- MEN1 (menin 1): biochemical pActivity 4.6
- FBXO3 (F-box protein 3): biochemical pActivity 5.5
- KMT2A (lysine methyltransferase 2A): biochemical pActivity 4.6

Compound: PD129086
